Organism: Drosophila melanogaster
Source: FlyEnrichr library GO Biological Process GeneRIF
Set type: genes linked to the term through PubMed papers that mention both

Genes (10):
- 192347
- cal1 (chromosome alignment defect 1)
- Cenp-C (Centromeric protein-C)
- chm (chameau)
- cid (centromere identifier)
- Mps1 (Monopolar spindle 1)
- polo (polo)
- rod (rough deal)
- ssp2 (short spindle 2)
- wac (wee Augmin)

Gene set: regulation of kinetochore assembly (GO:0090234)
